Organism: Danio rerio
Source: Alliance of Genome Resources disease annotations
Further genes annotated only to more specific terms: 3247
Evidence codes: IEA electronic annotation

Associated genes (28):
- bmp4 (bone morphogenetic protein 4): marker via orthology, IEA based on Bmp4 (Rno)
- bmpr1ba (bone morphogenetic protein receptor type 1Ba): implicated via orthology, IEA based on BMPR1B (Hsa)
- bmpr1bb (bone morphogenetic protein receptor type 1Bb): implicated via orthology, IEA based on BMPR1B (Hsa)
- col27a1a (collagen, type XXVII, alpha 1a): implicated via orthology, IEA based on COL27A1 (Hsa)
- col27a1b (collagen, type XXVII, alpha 1b): implicated via orthology, IEA based on COL27A1 (Hsa)
- hoxa13a (homeobox A13a): implicated via orthology, IEA based on HOXA13 (Hsa)
- hoxa13b (homeobox A13b): implicated via orthology, IEA based on HOXA13 (Hsa)
- hs2st1a (heparan sulfate 2-O-sulfotransferase 1a): implicated via orthology, IEA based on HS2ST1 (Hsa)
- hs2st1b (heparan sulfate 2-O-sulfotransferase 1b): implicated via orthology, IEA based on HS2ST1 (Hsa)
- irf6 (interferon regulatory factor 6): implicated via orthology, IEA based on IRF6 (Hsa)
- msx2a (muscle segment homeobox 2a): implicated via orthology, IEA based on MSX2 (Hsa)
- msx2b (muscle segment homeobox 2b): implicated via orthology, IEA based on MSX2 (Hsa)
- myf5 (myogenic factor 5): implicated via orthology, IEA based on hlh-1 (Cel)
- myf6 (myogenic factor 6): implicated via orthology, IEA based on hlh-1 (Cel)
- myod1 (myogenic differentiation 1): implicated via orthology, IEA based on hlh-1 (Cel)
- myog (myogenin): implicated via orthology, IEA based on hlh-1 (Cel)
- pcdh1g31 (protocadherin 1 gamma 31): implicated via orthology, IEA based on PCDHGC4 (Hsa)
- plaua (plasminogen activator, urokinase a): marker via orthology, IEA based on PLAU (Hsa)
- plaub (plasminogen activator, urokinase b): marker via orthology, IEA based on PLAU (Hsa)
- pora (P450 (cytochrome) oxidoreductase a): implicated via orthology, IEA based on POR (Hsa)
- porb (P450 (cytochrome) oxidoreductase b): implicated via orthology, IEA based on POR (Hsa)
- suz12a (SUZ12 polycomb repressive complex 2 subunit a): implicated via orthology, IEA based on SUZ12 (Hsa)
- suz12b (SUZ12 polycomb repressive complex 2 subunit b): implicated via orthology, IEA based on SUZ12 (Hsa)
- tbxta (T-box transcription factor Ta): implicated via orthology, IEA based on TBXT (Hsa)
- tbxtb (T-box transcription factor Tb): implicated via orthology, IEA based on TBXT (Hsa)
- tp63 (tumor protein p63): implicated via orthology, IEA based on TP63 (Hsa)
- trpm3 (transient receptor potential cation channel, subfamily M, member 3): implicated via orthology, IEA based on TRPM3 (Hsa)
- wipi2 (WD repeat domain, phosphoinositide interacting 2): implicated via orthology, IEA based on WIPI2 (Hsa)

Disease: musculoskeletal system disease
A disease of anatomical entity that occurs in the muscular and/or skeletal system.
Identifier: DOID:17
Synonyms: musculoskeletal disease; musculoskeletal diseases; orthopedic disorder; orthopedic disorders
Parent terms: is a disease of anatomical entity
Child terms with annotated genes: autoimmune disease of musculoskeletal system (679); musculoskeletal system cancer (428); muscular disease (949); bone disease (1712); cartilage disease (305); neuromuscular disease (1277); connective tissue disease (2205); Jaw Diseases (164); Foot Deformities (63); Musculoskeletal Abnormalities (861); Hand Deformities (85)
